# ZFPM1 (zinc finger protein, FOG family member 1)

Organism: Homo sapiens
Source: ChEA3 tissue library, other lower GI
Content: genes co-expressed with the factor in samples of this tissue

Co-expressed genes (300):
BTBD17, GPR142, NECTIN1, FEV, EFNA2, CEBPA, FOXO6, FOXP4, LRP5, PRDM16, AC009014.3, BAHCC1, CLIC1P1, RP11-615I2.3, GATA5, RP11-815J4.5, HNRNPA3P16, GNAI2P1, CRYBA2, CAMSAP3, MSNP1, DYNLL1P3, CTB-60B18.23, FOXF2, IGLON5,
TUBB8P6, FBRSL1, AMH, RP11-286H14.4, RP11-77P16.1, THRA, RXRA, PITX1, CFL1P4, RP11-524L6.2, RP11-481K9.4, CHCHD3P1, LA16C-3G11.7, PKMP2, CDC42EP5, AC009502.1, SNRPGP8, MMP15, EFNB1, ERBB2, AMN, NEURL1, ADGRB2, RP11-241F15.9, NRARP,
PABPC1P10, PRR13P4, INSM1, SLC25A5P8, ZNF219, AC005014.5, SCT, SSTR5, GRIK5, STK11, NUTM2F, RAVER1, VDAC1P10, H1-10, EPPK1, TNRC18, MNX1, HNRNPA1P18, RP11-759L5.2, RPL7P3, RP11-451J24.1, SPNS2, RP11-467N20.7, C1DP2, EEF1A1P15,
MYH14, GNA11, NEUROG3, NKX2-3, TMEM238, RP11-350D17.3, NTN1, LCN9, JPH2, ATP5MC2P1, SRC, MISP, CDX2, SAR1AP1, WNK2, PLEKHG6, EMILIN1, PFN1P11, ESPN, ANKRD63, RAP1BP1, UCN3, FGFR4, PRXL2B, HLA-DRB8,
LAPTM4BP1, RP11-672L10.5, GPR119, CEP170B, ZNRF2P1, RP11-429H5.1, FGFR3, FOXA3, CTA-714B7.4, RP11-147K6.2, RP11-396C23.3, SHC1P1, SSXP10, FTH1P5, STARD10, CASR, C1QL1, CDHR5, REEP6, B3GNT3, CMIP, C2orf72, NHERF1, TUBB4BP7, SIPA1L3,
SLC39A5, MRPL2P1, RAB1C, PTPRF, HNF1A, ABR, SLC6A7, CAMK2N1, RP11-166J22.1, DPP3P1, WASF4P, LMTK1, NHSL3, SDC4P, CTD-2122P11.1, AC007325.2, AC017079.3, PHRF1, FCF1P4, RP6-29D12.3, HS6ST1P1, HSPD1P2, KCNH2, ARHGEF10L, PLCB3,
FCGRT, RP11-80H5.5, RP13-75G22.1, SPEG, ZNF865, GLTPD2, SLC9A3, RPSAP23, RPL7P5, PLPPR3, RP11-355K23B.1, CRAT, GATA6, SYNPO, TSPAN7, MYRF, FLT1P1, REPIN1, GDF10, AC114755.4, FXYD6P1, COL16A1, RPLP0P11, CALM3, PIK3R2,
RP11-555H23.1, NFIX, GFRA3, CDK18, NTN3, CTD-2501O3.2, FBXO2, SACK1E, CAP1P2, RHBDF1P1, HTRA3, COL9A3, ADGRL1, NECAP1P1, LMTK3, SCN4B, ST14, CCT4P1, VILL, ASS1P6, RP11-28P17.3, MGAT4B, SNRPCP8, FRZB, COL2A1,
DAB2IP, PPIL1P1, KHSRP, AP1B1P2, CHGA, PGAM1P2, EPN1, RPS15AP9, OGDH, BTF3P9, COL4A6, PLEKHA6, LLPAC-136A2.1, RFLNA, CIB2, FNDC1, DOK4, RPS7P6, PRAG1, PHF2P2, MINK1, F7, RP11-434H6.2, ITLN1, WIF1,
HNF4A, TCF21, IL11RA, ARL2BPP2, CYP2S1, HNRNPH1P2, ARHGEF18, MYO18A, RPS15AP25, USH1C, NPY4R2, ISX, EXOC3, PPP1R1A, RP11-342M1.7, MYO7B, HNRNPH1P3, HMGA1P6, RPL36AP6, URAD, ANGPTL6, SCAMP5, PDK2, RP11-329A14.2, VSTM2L,
NOP53, PRR12, EPHB2, MIB2, CTD-2620I22.2, SFRP2, IL17RE, PCSK1N, ACSS1, KCNK16, EFHD2, REG4, LTBP4, TEF, ASB2, PES1P2, PHETA1, GNG8, SORCS2, RP11-39C10.1, FOXA1, PCK2, CIC, NUCLEOLINP2, FZD8,
PKD1P5, RAP1GAP, FN3K, TSPAN18, SKI, RP11-543B16.2, KIF1C, MAST3, TNFRSF14, NR2F6, RP11-92C4.4, SLC7A10, SDF4, TINAGL1, TTYH3, ZER1, ENTR1P2, RP1-101G11.2, DGKZ, GRIK4, ITPKA, ANO9, SBF1, PARP1P1, RP11-334L9.1
